# elastic fiber assembly

Organism: Sus scrofa
Source: Gene Ontology annotations
Aspect: biological process
Evidence codes: IBA biological aspect of ancestor; IEA electronic annotation

Assembly of the extracellular matrix fibers that enables the matrix to recoil after transient stretching.

Genes annotated directly (2):
- FBLN5 (fibulin 5): involved in, IBA; IEA
- MFAP4 (microfibril associated protein 4): involved in, IBA

Genes annotated directly: involved in, IEA (4):
- EFEMP2 (EGF containing fibulin extracellular matrix protein 2)
- EMILIN1 (elastin microfibril interfacer 1)
- FBN1 (fibrillin 1)
- TNXB (tenascin XB)

Identifier: GO:0048251
Synonyms: elastic fibre assembly; elastin fiber assembly; elastin fibre assembly
Parent terms: is a extracellular matrix assembly; is a supramolecular fiber organization
